retina layer formation
Xenopus tropicalis, Gene Ontology annotations

The process in which the vertebrate retina is organized into three laminae: the outer nuclear layer (ONL), which contains photoreceptor nuclei; the inner nuclear layer (INL), which contains amacrine, bipolar and horizontal cells; and the retinal ganglion cell (RGC) layer. Between the inner and outer nuclear layers, the outer plexiform layer (OPL) contains connections between the photoreceptors and bipolar and horizontal cells. The inner plexiform layer (IPL) is positioned between the INL and the ganglion cell layer and contains the dendrites of RGCs and processes of bipolar and amacrine cells. Spanning all layers of the retina are the radially oriented Mueller glia.

Identifier: GO:0010842
Synonyms: retinal lamination; retinal layer formation
Parent terms: is a anatomical structure formation involved in morphogenesis; part of neural retina development; part of retina morphogenesis in camera-type eye
Aspect: biological process
Evidence codes: IBA biological aspect of ancestor; IEA electronic annotation

Genes annotated directly (4):
- reep6 (receptor accessory protein 6): acts upstream of or within, IEA
- rs1 (retinoschisin 1): involved in, IBA
- rdh13 (retinol dehydrogenase 13 (all-trans/9-cis)): involved in, IBA
- xirp1 (xin actin binding repeat containing 1): acts upstream of or within, IEA
